# OLI1 (F0 ATP synthase subunit c)

Organism: Saccharomyces cerevisiae
Source: TFLink, small-scale evidence

Targets (53):
- ADE1 (phosphoribosylaminoimidazolesuccinocarboxamide synthase): array technology/partial DNA sequence identification by hybridization,chromatin immunoprecipitation assay,tag visualisation by enzyme assay [Yeastract]; PMID 21119627, 15948949, 16215179, 20385592, 24170807, 1495962
- ADE12 (adenylosuccinate synthase): array technology/partial DNA sequence identification by hybridization,northern blot,tag visualisation by enzyme assay [Yeastract]; PMID 21119627, 15948949, 20385592, 24170807, 9822821
- ADE13 (adenylosuccinase ADE13): array technology/partial DNA sequence identification by hybridization,tag visualisation by enzyme assay [Yeastract]; PMID 24170807, 21119627, 9822821, 20385592
- ADE16 (bifunctional phosphoribosylaminoimidazolecarboxamide formyltransferase/IMP cyclohydrolase ADE16): northern blot [Yeastract]; PMID 24170807, 15948949
- ADE17 (bifunctional phosphoribosylaminoimidazolecarboxamide formyltransferase/IMP cyclohydrolase ADE17): array technology/partial DNA sequence identification by hybridization,northern blot,tag visualisation by enzyme assay [Yeastract]; PMID 21119627, 15948949, 20385592, 24170807, 9822821
- ADE2 (phosphoribosylaminoimidazole carboxylase ADE2): array technology/partial DNA sequence identification by hybridization,chromatin immunoprecipitation assay,electrophoretic mobility shift assay,northern blot [Yeastract]; PMID 21119627, 15948949, 16215179, 24170807, 1495962
- ADE3 (trifunctional formate-tetrahydrofolate ligase/methenyltetrahydrofolate cyclohydrolase/methylenetetrahydrofolate dehydrogenase ADE3): array technology/partial DNA sequence identification by hybridization,chromatin immunoprecipitation array,northern blot [Yeastract]; PMID 12399584, 21119627, 15948949, 20385592, 24170807
- ADE4 (amidophosphoribosyltransferase): array technology/partial DNA sequence identification by hybridization,chromatin immunoprecipitation assay,tag visualisation by enzyme assay [Yeastract]; PMID 21119627, 15948949, 17573544, 16215179, 20385592, 24170807 and 1 more
- ADE57 (bifunctional aminoimidazole ribotide synthase/glycinamide ribotide synthase): array technology/partial DNA sequence identification by hybridization,chromatin immunoprecipitation assay,electrophoretic mobility shift assay,northern blot,tag visualisation by enzyme assay [Yeastract]; PMID 21119627, 15948949, 17573544, 16215179, 20385592, 24170807 and 2 more
- ADE6 (phosphoribosylformylglycinamidine synthase): array technology/partial DNA sequence identification by hybridization,chromatin immunoprecipitation assay,tag visualisation by enzyme assay [Yeastract]; PMID 21119627, 19528318, 20385592, 24170807, 9822821
- ADE8 (phosphoribosylglycinamide formyltransferase): array technology/partial DNA sequence identification by hybridization,tag visualisation by enzyme assay [Yeastract]; PMID 1495962, 21119627, 24170807, 15948949
- ALD6 (aldehyde dehydrogenase (NADP(+)) ALD6): experimental interaction detection [Yeastract]; PMID 21119627, 24170807
- CIT1 (citrate (Si)-synthase CIT1): array technology/partial DNA sequence identification by hybridization,experimental interaction detection [Yeastract]; PMID 21119627, 20385592, 24170807
- CYC1 (cytochrome c isoform 1): array technology/partial DNA sequence identification by hybridization,tag visualisation by enzyme assay [Yeastract]; PMID 3139496, 21119627, 24170807
- ENO1 (phosphopyruvate hydratase ENO1): experimental interaction detection [Yeastract]; PMID 21119627, 24170807
- GDH3 (glutamate dehydrogenase (NADP(+)) GDH3): northern blot [Yeastract]; PMID 24170807, 15948949
- GIT1 (Git1p): chromatin immunoprecipitation array,tag visualisation by enzyme assay [Yeastract]; PMID 15145930, 15343339, 24170807
- GLK1 (glucokinase): experimental interaction detection [Yeastract]; PMID 21119627, 24170807
- GLN1 (glutamate--ammonia ligase): tag visualisation by enzyme assay [Yeastract]; PMID 9749667, 24170807
- GPD1 (glycerol-3-phosphate dehydrogenase (NAD(+)) GPD1): experimental interaction detection [Yeastract]; PMID 21119627, 24170807
- HIS1 (ATP phosphoribosyltransferase): array technology/partial DNA sequence identification by hybridization,northern blot [Yeastract]; PMID 9822821, 20385592, 24170807
- HIS7 (imidazoleglycerol-phosphate synthase): northern blot [Yeastract]; PMID 8939895, 24170807
- HO (Hop): electrophoretic mobility shift assay [Yeastract]; PMID 24170807, 7902583
- HXK2 (hexokinase 2): experimental interaction detection [Yeastract]; PMID 21119627, 24170807
- KGD2 (dihydrolipoyl transsuccinylase): experimental interaction detection [Yeastract]; PMID 21119627, 24170807
- MAE1 (malate dehydrogenase (oxaloacetate-decarboxylating)): array technology/partial DNA sequence identification by hybridization,quantitative reverse transcription pcr [Yeastract]; PMID 24170807, 21119627, 20385592, 25825491
- MDH1 (malate dehydrogenase MDH1): experimental interaction detection [Yeastract]; PMID 21119627, 24170807
- MDH2 (malate dehydrogenase MDH2): array technology/partial DNA sequence identification by hybridization,northern blot [Yeastract]; PMID 20385592, 24170807, 15948949
- MET3 (sulfate adenylyltransferase): northern blot [Yeastract]; PMID 24170807, 15948949
- MET6 (5-methyltetrahydropteroyltriglutamate-homocysteine S-methyltransferase): northern blot [Yeastract]; PMID 24170807, 15948949
- MTD1 (methylenetetrahydrofolate dehydrogenase (NAD(+))): array technology/partial DNA sequence identification by hybridization,northern blot,tag visualisation by enzyme assay [Yeastract]; PMID 21119627, 15948949, 20385592, 9749667, 24170807
- MUP1 (Mup1p): northern blot [Yeastract]; PMID 24170807, 15948949
- OLI1 (F0 ATP synthase subunit c): northern blot [Yeastract]; PMID 2671650, 24170807
- PGI1 (glucose-6-phosphate isomerase): experimental interaction detection [Yeastract]; PMID 21119627, 24170807
- PGK1 (phosphoglycerate kinase): experimental interaction detection [Yeastract]; PMID 21119627, 24170807
- PHO12 (acid phosphatase PHO12): array technology/partial DNA sequence identification by hybridization,quantitative reverse transcription pcr,tag visualisation by enzyme assay [Yeastract]; PMID 24170807, 20385592, 12453218, 25825491
- PHO2 (Pho2p): northern blot [Yeastract]; PMID 2671650, 24170807
- PHO5 (acid phosphatase PHO5): array technology/partial DNA sequence identification by hybridization,chromatin immunoprecipitation assay,electrophoretic mobility shift assay,northern blot,tag visualisation by enzyme assay [Yeastract]; PMID 14624238, 2664469, 19528318, 9566882, 20385592, 12748282 and 3 more
- PHO8 (alkaline phosphatase PHO8): array technology/partial DNA sequence identification by hybridization,quantitative reverse transcription pcr,tag visualisation by enzyme assay [Yeastract]; PMID 24170807, 20385592, 10801809, 25825491
- PHO81 (Pho81p): electrophoretic mobility shift assay [Yeastract]; PMID 12136214, 24170807
- PHO84 (phosphate transporter PHO84): array technology/partial DNA sequence identification by hybridization,chromatin immunoprecipitation assay,northern blot,tag visualisation by enzyme assay [Yeastract]; PMID 14624238, 12453218, 19528318, 20385592, 24170807
- PHO89 (Pho89p): array technology/partial DNA sequence identification by hybridization,tag visualisation by enzyme assay [Yeastract]; PMID 24170807, 21960436, 20385592, 12453218
- PIS1 (CDP-diacylglycerol--inositol 3-phosphatidyltransferase): tag visualisation by enzyme assay [Yeastract]; PMID 15755922, 24170807
- PYC1 (pyruvate carboxylase 1): array technology/partial DNA sequence identification by hybridization,quantitative reverse transcription pcr [Yeastract]; PMID 24170807, 21119627, 25825491
- QDR2 (cation transporter): array technology/partial DNA sequence identification by hybridization,northern blot [Yeastract]; PMID 20385592, 24170807, 15948949
- SAM1 (methionine adenosyltransferase SAM1): northern blot [Yeastract]; PMID 24170807, 15948949
- SHM2 (glycine hydroxymethyltransferase SHM2): array technology/partial DNA sequence identification by hybridization,tag visualisation by enzyme assay [Yeastract]; PMID 21119627, 15948949, 20385592, 9749667, 24170807
- SNO1 (putative pyridoxal 5'-phosphate synthase): northern blot [Yeastract]; PMID 18408055, 24170807
- SSU1 (Ssu1p): array technology/partial DNA sequence identification by hybridization,northern blot [Yeastract]; PMID 20385592, 24170807, 15948949
- TDH1 (glyceraldehyde-3-phosphate dehydrogenase (phosphorylating) TDH1): array technology/partial DNA sequence identification by hybridization,experimental interaction detection [Yeastract]; PMID 21119627, 24170807
- TRP4 (anthranilate phosphoribosyltransferase): electrophoretic mobility shift assay [Yeastract]; PMID 2656261, 24170807
- URA1 (dihydroorotate dehydrogenase): array technology/partial DNA sequence identification by hybridization,northern blot,tag visualisation by enzyme assay [Yeastract]; PMID 21119627, 15948949, 20385592, 24170807, 9822821
- URA3 (orotidine-5'-phosphate decarboxylase): array technology/partial DNA sequence identification by hybridization,tag visualisation by enzyme assay [Yeastract]; PMID 21119627, 9822821, 24170807
